# X-linked intellectual disability, Basilicata-Akhtar type

Organism: Homo sapiens
Source: Orphanet rare diseases and associated genes

Associated genes (1):
- MSL3 (MSL complex subunit 3): disease-causing germline mutation(s), PMID:30224647 PMID:33173220

Identifier: ORPHA:730261
Parent terms: is a Rare syndromic intellectual disability without multiple congenital anomalies/dysmorphic syndrome
